# response to misfolded protein

Organism: Homo sapiens
Source: miEAA, miRPathDB GO Biological process mature

microRNAs (1):
hsa-miR-21-5p
